# WSUDLCL2 HAEMATOPOIETIC AND LYMPHOID TISSUE

Organism: Homo sapiens
Source: Enrichr library Cancer Cell Line Encyclopedia
Set type: genes highly expressed in a cancer cell line relative to other lines
Resource: https://portals.broadinstitute.org/ccle/home

Genes (372):
SEPTIN1, MARCHF8, ABI1, ABRAXAS1, ACAD10, ACAP1, ACAP2, ACRBP, ACY3, ADAM28, ADGRG5, AFF2, AICDA, AKAP13, AKAP19, ALOX5, ALOX5AP, AMFR, ANKRD13A, ANKRD36BP2, ANKRD44, ARHGAP25, ARHGEF26, ARIH2OS, ASB13,
ASB2, ATP1A1-AS1, ATP5IF1, ATP6V1G2, BACH2, BANK1, BCAS4, BCL2, BCL2L11, BCL6, BCL7A, BFSP2, BICRAL, BLK, BLOC1S6, BPNT1, BTNL9, C9orf72, CAMK1, CARF, CARNMT1, CBL, CBLN3, CCDC25, CCDC69,
CCDC78, CCDC85A, CCM2, CD180, CD19, CD22, CD27, CD37, CD48, CD72, CD74, CD79A, CD79B, CD86, CDK13, CFAP119, CLEC2D, CNOT6L, COL23A1, COL4A3, COP1, COX15, CPEB3, CPNE5, CRHBP,
CUX2, CYBB, CYP39A1, CYP7A1, CYTH1, DARS1, DCK, DENND6B, DMD, DNAI1, DNAJC5B, DNASE1, DRC10, DTX1, E2F5, EDEM1, EEPD1, EFCAB12, EIF2AK3, ELF1, ELL3, EML6, ENPP3, EPS15L1, ESR2,
EYA3, FAM47C, FAM81A, FBXO10, FCRL1, FCRL2, FCRLA, FGD2, FGR, FLJ35390, FOLR2, GCSAM, GGA2, GMIP, GNA13, GNG3, GPLD1, GPR18, GPR82, GRAP, GTSE1-DT, HASPIN, HLA-DOA, HLA-DOB, HLA-DPB1,
HMCES, HTR3A, HVCN1, IGBP1, IGKC, IGLL3P, IGLV2-14, IGLV6-57, IKZF3, IL21R, IL40, IL4R, INPP5B, INPP5J, IRAG2, IRF8, ITGAL, ITGB1BP2, ITSN2, JCHAIN, KATNAL2, KBTBD8, KCNK12, KCNMB4, KCNN3,
KLF12, KLHL6, KLRC4, KLRG1, KRTAP9-3, LEKR1, LHPP, LINC00324, LINC00427, LINC00471, LINC00487, LINC02909, LOC100049716, LOC100129034, LOC100129250, LOC100130548, LOC100130581, LOC100130872, LOC100131316, LOC100133039, LOC100287015, LOC100287598, LOC100289495, LOC100505564, LOC100505622,
LOC100505639, LOC100505681, LOC100505683, LOC100505746, LOC100505826, LOC100505946, LOC100506130, LOC100506342, LOC100506476, LOC100506762, LOC100507006, LOC100507228, LOC100507266, LOC100507360, LOC100507449, LOC100652972, LOC100653021, LOC145663, LOC283483, LOC284632, LOC284837, LOC285084, LOC285286, LOC285548, LOC285889,
LOC286149, LOC400604, LOC646214, LOC727869, LOC730091, LOC730227, LPP-AS2, LRCH3, LRRC25, LSP1, LTA, LTB, LY86, LY9, MACO1, MAP2K1, MAP3K7CL, MAP4K1, MAP4K2, MAPK10, MAST2, MCPH1, MED12L, MFHAS1, MGC13053,
MGC15705, MIXL1, MOB3A, MRNIP, MRPS18C, MS4A1, MS4A7, MTHFR, MYADML2, MYBPC1, MYO3B, MYO9A, MYOT, NAPSB, NEIL1, NEXN-AS1, NFATC1, NIPSNAP3B, NLK, NLRC3, NLRP11, NLRP4, NPBWR2, NRIP2, OGG1,
OR52A1, OR7D2, P2RY12, P2RY8, PACS1, PARN, PCDHGC3, PCK1, PDE6B, PDGFD, PEX5, PIK3CG, PIP4K2A, PKHD1L1, PLEK, PLEKHG7, PNOC, POU2AF1, POU2F2, PPM1M, PPP2R3B, PPP3CC, PRDM15, PRDM2, PROCA1,
PRPSAP2, PTAFR, PTK2B, PTPN18, PTPRC, PVRIG, RACGAP1P1, RAD17, RASGRP3, RDM1, RERE, RFX3, RGS13, RHOBTB2, RIPOR2, RNF103, RNGTT, RPRD1B, RUBCN, S100Z, S1PR2, SAMD12, SEMA4A, SEPTIN4, SERPINA9,
SERPINB9, SH2B2, SHISA8, SHISAL2A, SIAH2, SIGLEC10, SLAMF1, SLAMF6, SLC25A27, SLC25A42, SLC2A5, SLC30A4, SLC6A16, SLC9C2, SLX4, SMAP2, SNX22, SPI1, SPIB, SPIDR, STAP1, STAT5B, STOX1, TAGAP, TASOR2,
TBC1D1, TBC1D10C, TBC1D22A, TBCC, TCL6, TERF2, TESPA1, TFEB, THAP3, TIFA, TLR10, TMED8, TMEM235, TNFRSF13C, TNFRSF17, TNKS, TRAC, TRAV8-3, TREH, TRPC7, TSPAN18, TTC21A, UBE2J1, UBE2R2, UGGT1,
UIMC1, USH1G, USP12, USP2, USP30, UTY, VNN2, VPREB1, VPREB3, WDFY4, WDTC1, WEE1, XCR1, XK, ZBTB14, ZFAND4, ZNF563, ZNF581, ZNF763, ZNF81, ZNF821, ZPBP2
